Organism: Homo sapiens
Source: Harmonizome dataset GO Biological Process Annotations 2023
Set type: biological process
Association: gene-biological process associations from curated gene annotations
Measurement: association by literature curation

Genes (63):
- PIGV (phosphatidylinositol glycan anchor biosynthesis class V)
- PIGH (phosphatidylinositol glycan anchor biosynthesis class H)
- PIGA (phosphatidylinositol glycan anchor biosynthesis class A)
- ATG5 (autophagy related 5)
- PGAP2 (post-GPI attachment to proteins 2)
- TP53INP2 (tumor protein p53 inducible nuclear protein 2)
- ZDHHC16 (zDHHC palmitoyltransferase 16)
- SLC30A5 (solute carrier family 30 member 5)
- DPM3 (dolichyl-phosphate mannosyltransferase subunit 3, regulatory)
- DPM2 (dolichyl-phosphate mannosyltransferase subunit 2, regulatory)
- PIGL (phosphatidylinositol glycan anchor biosynthesis class L)
- ZDHHC2 (zDHHC palmitoyltransferase 2)
- WIPI2 (WD repeat domain, phosphoinositide interacting 2)
- PGF (placental growth factor)
- ZDHHC9 (zDHHC palmitoyltransferase 9)
- GLUL (glutamate-ammonia ligase)
- PORCN (porcupine O-acyltransferase)
- ZDHHC20 (zDHHC palmitoyltransferase 20)
- WDR45B (WD repeat domain 45B)
- ZDHHC22 (zDHHC palmitoyltransferase 22)
- PIGN (phosphatidylinositol glycan anchor biosynthesis class N)
- PIGM (phosphatidylinositol glycan anchor biosynthesis class M)
- ZDHHC13 (zDHHC palmitoyltransferase 13)
- PIK3C3 (phosphatidylinositol 3-kinase catalytic subunit type 3)
- PGAP3 (post-GPI attachment to proteins phospholipase 3)
- PIGG (phosphatidylinositol glycan anchor biosynthesis class G (EMM blood group))
- PIGZ (phosphatidylinositol glycan anchor biosynthesis class Z (Gwada blood group))
- ZDHHC15 (zDHHC palmitoyltransferase 15)
- PGAP4 (post-GPI attachment to proteins GalNAc transferase 4)
- ZDHHC21 (zDHHC palmitoyltransferase 21)
- DPM1 (dolichyl-phosphate mannosyltransferase subunit 1, catalytic)
- ZDHHC14 (zDHHC palmitoyltransferase 14)
- CWH43 (cell wall biogenesis 43 C-terminal homolog)
- ATG16L2 (autophagy related 16 like 2)
- ZDHHC3 (zDHHC palmitoyltransferase 3)
- WDR45 (WD repeat domain 45)
- ZDHHC7 (zDHHC palmitoyltransferase 7)
- GPLD1 (glycosylphosphatidylinositol specific phospholipase D1)
- PIGY (phosphatidylinositol glycan anchor biosynthesis class Y)
- SELENOK (selenoprotein K)
- PIGC (phosphatidylinositol glycan anchor biosynthesis class C)
- ZDHHC12 (zDHHC palmitoyltransferase 12)
- PIGW (phosphatidylinositol glycan anchor biosynthesis class W)
- ATG16L1 (autophagy related 16 like 1)
- PIGB (phosphatidylinositol glycan anchor biosynthesis class B)
- ZDHHC17 (zDHHC palmitoyltransferase 17)
- WIPI1 (WD repeat domain, phosphoinositide interacting 1)
- ATG7 (autophagy related 7)
- ZDHHC5 (zDHHC palmitoyltransferase 5)
- UGCG (UDP-glucose ceramide glucosyltransferase)
- ATG10 (autophagy related 10)
- PIGQ (phosphatidylinositol glycan anchor biosynthesis class Q)
- ZDHHC8 (zDHHC palmitoyltransferase 8)
- ZDHHC1 (zDHHC palmitoyltransferase 1)
- ZDHHC6 (zDHHC palmitoyltransferase 6)
- ZDHHC23 (zDHHC palmitoyltransferase 23)
- ALOX12B (arachidonate 12-lipoxygenase, 12R type)
- ATG12 (autophagy related 12)
- ZDHHC18 (zDHHC palmitoyltransferase 18)
- PIGP (phosphatidylinositol glycan anchor biosynthesis class P)
- MPPE1 (metallophosphoesterase 1)
- HHAT (hedgehog acyltransferase)
- PIGO (phosphatidylinositol glycan anchor biosynthesis class O)

Set: protein lipidation
The covalent attachment of lipid groups to an amino acid in a protein. (Gene Ontology, GO_0006497)
Link: http://amigo.geneontology.org/amigo/term/GO_0006497
